Compound: 2,3,4-TRIHYDROXY-4'-ETHOXYBENZOPHENONE
Species: Homo sapiens
Database: DGIdb

Targets (4):
- ALDH1A1 (aldehyde dehydrogenase 1 family member A1): DTC
- KDM4E (lysine demethylase 4E): DTC
- MAPT (microtubule associated protein tau): DTC
- POLK (DNA polymerase kappa): DTC
